Organism: Mus musculus
Source: miEAA, GO Annotations indirect mature

microRNAs (15):
mmu-miR-149-5p, mmu-miR-24-3p, mmu-let-7e-5p, mmu-miR-466m-3p, mmu-miR-203-3p, mmu-miR-466c-3p, mmu-miR-3097-5p, mmu-miR-466p-3p, mmu-miR-425-5p, mmu-miR-1b-5p, mmu-miR-466o-3p, mmu-miR-466f-3p, mmu-miR-182-5p, mmu-miR-27a-3p, mmu-miR-466b-3p

microRNA set: positive regulation of nucleotide-binding oligomerization domain containing 2 signaling pathway (GO:0070434)
